Fetal Development-L2-Placenta-Smooth Muscle Cells
Homo sapiens, Enrichr library Azimuth 2023

Set type: marker genes of a cell type
Resource: https://azimuth.hubmapconsortium.org/

Genes (9):
LAMA2, PLCB1, TBX5, ADAMTS18, FLT1, AC011288.2, LAMC3, AFF2, AGTR1
